Set: hsa-miR-1282
Species: Homo sapiens
Database: Harmonizome dataset TargetScan Predicted Nonconserved microRNA Targets
Description: microRNA 1282. microRNAs (miRNAs) are short (20-24 nt) non-coding RNAs that are involved in post-transcriptional regulation of gene expression in multicellular organisms by affecting both the stability and translation of mRNAs. miRNAs are transcribed by RNA polymerase II as part of capped and polyadenylated primary transcripts (pri-miRNAs) that can be either protein-coding or non-coding. The primary transcript is cleaved by the Drosha ribonuclease III enzyme to produce an approximately 70-nt stem-loop precursor miRNA (pre-miRNA), which is further cleaved by the cytoplasmic Dicer ribonuclease to generate the mature miRNA and antisense miRNA star (miRNA*) products. The mature miRNA is incorporated into a RNA-induced silencing complex (RISC), which recognizes target mRNAs through imperfect base pairing with the miRNA and most commonly results in translational inhibition or destabilization of the target mRNA. The RefSeq represents the predicted microRNA stem-loop. [provided by RefSeq, Sep 2009] (NCBI Entrez Gene Database, 100302254)
Link: http://www.targetscan.org/cgi-bin/targetscan/vert_70/targetscan.cgi?mirg=hsa-miR-1282
Set type: microRNA
Association: target gene-microRNA associations predicted using nonconserved miRNA seed sequences
Measurement: association by computational motif search

Genes (74):
- PLIN1 (perilipin 1)
- TFEC (transcription factor EC)
- ZZEF1 (zinc finger ZZ-type and EF-hand domain containing 1)
- RECQL (RecQ like helicase)
- TMEM263 (transmembrane protein 263)
- NPB (neuropeptide B)
- B3GALNT2 (beta-1,3-N-acetylgalactosaminyltransferase 2)
- TMEM45B (transmembrane protein 45B)
- ZNF786 (zinc finger protein 786)
- SLC66A1LP (solute carrier family 66 member 1 like, pseudogene)
- FBRSL1 (fibrosin like 1)
- PLCH1 (phospholipase C eta 1)
- TRIAP1 (TP53 regulated inhibitor of apoptosis 1)
- PRPF38B (pre-mRNA processing factor 38B)
- CEP104 (centrosomal protein 104)
- UNC5B (unc-5 netrin receptor B)
- CYREN (cell cycle regulator of NHEJ)
- COQ7 (coenzyme Q7, hydroxylase)
- TMEM252 (transmembrane protein 252)
- CAVIN2 (caveolae associated protein 2)
- TSPAN12 (tetraspanin 12)
- PEX12 (peroxisomal biogenesis factor 12)
- ARHGAP32 (Rho GTPase activating protein 32)
- GNB1 (G protein subunit beta 1)
- SSX3 (SSX family member 3)
- KLF4 (KLF transcription factor 4)
- SLC18A2 (solute carrier family 18 member A2)
- FMN2 (formin 2)
- SSX5 (SSX family member 5)
- BLCAP (BLCAP apoptosis inducing factor)
- SSX2B (SSX family member 2B)
- SSX4 (SSX family member 4)
- SSX1 (SSX family member 1)
- SSX2 (SSX family member 2)
- EMP2 (epithelial membrane protein 2)
- DPY19L3 (dpy-19 like C-mannosyltransferase 3)
- NSUN7 (NOP2/Sun RNA methyltransferase family member 7)
- CHD9 (chromodomain helicase DNA binding protein 9)
- PLEKHA2 (pleckstrin homology domain containing A2)
- DAB2IP (DAB2 interacting protein)
- MAT2B (methionine adenosyltransferase 2 non-catalytic beta subunit)
- SSX7 (SSX family member 7)
- RNASE11 (ribonuclease A family member 11 (inactive))
- PEAR1 (platelet endothelial aggregation receptor 1)
- CDH19 (cadherin 19)
- RXFP3 (relaxin family peptide receptor 3)
- MTUS2 (microtubule associated scaffold protein 2)
- SRSF1 (serine and arginine rich splicing factor 1)
- SOX14 (SRY-box transcription factor 14)
- MAP7 (microtubule associated protein 7)
- SLC35E2B (solute carrier family 35 member E2B)
- PIERCE1 (piercer of microtubule wall 1)
- TTN (titin)
- SLC35E2A (solute carrier family 35 member E2A (pseudogene))
- KIF26B (kinesin family member 26B)
- MSRA (methionine sulfoxide reductase A)
- HACD4 (3-hydroxyacyl-CoA dehydratase 4)
- TNFRSF10D (TNF receptor superfamily member 10d)
- ADCY5 (adenylate cyclase 5)
- EYA1 (EYA transcriptional coactivator and phosphatase 1)
- KCNK10 (potassium two pore domain channel subfamily K member 10)
- HOXD11 (homeobox D11)
- ASTN2 (astrotactin 2)
- FARP1 (FERM, ARH/RhoGEF and pleckstrin domain protein 1)
- C1QTNF3 (C1q and TNF related 3)
- MAML1 (mastermind like transcriptional coactivator 1)
- TMEM61 (transmembrane protein 61)
- ZNF385B (zinc finger protein 385B)
- FGF14 (fibroblast growth factor 14)
- SOX2 (SRY-box transcription factor 2)
- RPS23 (ribosomal protein S23)
- RSPO4 (R-spondin 4)
- LMNTD1 (lamin tail domain containing 1)
- TMEM234 (transmembrane protein 234)
